Phenotype: UV resistance: decreased (methoxsalen)
Species: Saccharomyces cerevisiae S288C
Database: Saccharomyces Genome Database phenotype annotations
Parent terms: is a UV resistance: decreased

Genes whose perturbation gives this phenotype (1):
- RAD1 (ssDNA endodeoxyribonuclease RAD1): reduction of function, classical genetics, 365-nm UVA PMID:349373
